Organism: Homo sapiens
Source: MSigDB 2026.2.Hs, GO biological process

Members (5):
- NTN1 (netrin 1)
- SEMA3B (semaphorin 3B)
- WNT5A (Wnt family member 5A)
- UNC5C (unc-5 netrin receptor C)
- RYK (receptor like tyrosine kinase)

Gene list: GOBP_CHEMOREPULSION_OF_AXON
chemorepulsion of axon
Exact source: GO:0061643
